NCI-N87
Homo sapiens, Harmonizome dataset Klijn et al., Nat. Biotechnol., 2015 Cell Line Gene Mutation Profiles

Set type: cell line
Association: gene-cell line associations by mutation of gene in cell line
Measurement: single nucleotide polymorphism by microarray

Genes (80):
NOXO1, ING3, NPAS2, TRAK1, PDP2, DLGAP5, LMTK1, IDH1, PIP5K1C, MAST2, HDHD5, FCHSD2, DENND6B, RTF2, TRIM35, ALPI, ZNF768, MCM8, KIF24, ATF7IP, MYO1C, SIK3, ALPG, ZNF773, ZZEF1,
MUC20, ZNF507, NUDT3, SHCBP1, DYNLT2, JUP, PIK3C2B, SMU1, MRPL30, RC3H1, MKI67, TP53, CEMIP, MSH6, NFATC3, RIC8A, SLC6A9, PYGO1, ANAPC2, GPN1, TCTN2, BAHCC1, SEL1L, SP1, KDM6B,
TMEM102, SDF2L1, MTMR2, PLXNB2, RNF214, TMC6, GPR63, ATPAF2, MTIF2, ALKBH5, CIAO1, PDZD2, MRPL18, NCAPG, RPS10-NUDT3, PHYKPL, CHST3, KMT2D, TEAD4, SUSD4, DNAJC5, RUFY1, CES2, TMEM132A, LPIN1,
ZSCAN5A, CDC23, CCN3, GMPPA, NSMAF
